touch resistant anterior body
Caenorhabditis elegans, WormBase phenotype annotations

Animal does not respond to stroking in the anterior body region with a hair or similar fiber compared to control. In C. elegans, the anterior region is defined as the body region that lies between the posterior bulb of the pharynx and the vulva.

Identifier: WBPhenotype:0000850
Parent terms: is a touch resistant

Genes whose perturbation gives this phenotype (5):
- lin-32 (Protein lin-32): (allele) WB:WBVar00250439
- mec-3 (Mechanosensory protein 3): (allele) WBPaper00001052
- mec-4 (Degenerin mec-4): (allele) WBPaper00000502; (allele) WBPaper00040420
- mec-7 (Tubulin beta-1 chain): (allele) WBPaper00001163
- polg-1 (DNA-directed DNA polymerase): (allele) WBPaper00053883
